# hsa-miR-30a-5p (part 2 of 3)

Organism: Homo sapiens
Source: DIANA-TarBase v9

Targets supported by HITS-CLIP, continued:
RIOX1, RLIG1, RMC1, RMDN1, RMDN2, RMI1, RMND1, RNASEH2B, RNASEK, RNF115, RNF121, RNF14, RNF144B, RNF146, RNF150, RNF152, RNF167, RNF169, RNF170, RNF175, RNF180, RNF182, RNF185, RNF19B, RNF2,
RNF20, RNF24, RNF43, RNFT2, RNGTT, ROBO1, ROBO2, ROCK1, ROCK2, RORB, RP2, RPA1, RPA3, RPAIN, RPAP2, RPAP3, RPGR, RPGRIP1L, RPL22L1, RPL34, RPL37, RPL41, RPN2, RPS10-NUDT3, RPS14,
RPS19, RPS27A, RPS6KA2, RPS6KA5, RPS6KA6, RPS8, RPUSD4, RRAD, RRAGB, RRAS2, RRBP1, RREB1, RRP1B, RSBN1, RSBN1L, RSF1, RSL1D1, RTCA, RTCB, RTF1, RTL5, RTL6, RTN1, RTN3, RTN4IP1,
RUBCN, RUBCNL, RUFY3, RUNDC3B, RUNX1T1, RWDD3, RXRA, RXRB, RYR2, RYR3, SACK1B, SACK1F, SACM1L, SACS, SAFB2, SALL4, SAMD12, SAMTOR, SANBR, SAP30L, SART3, SASH1, SATB1, SAV1, SBDS,
SBF2, SCAF4, SCAF8, SCAI, SCAMP2, SCAMP5, SCAP, SCARA5, SCCPDH, SCD5, SCLT1, SCMH1, SCN3A, SCN3B, SCN8A, SCN9A, SCP2, SCRN1, SCRT2, SCYL3, SDAD1, SDC1, SDC2, SDC4, SDCCAG8,
SDHA, SDR42E1, SEC13, SEC16A, SEC22A, SEC23IP, SEC63, SEL1L3, SELENBP1, SELENOK, SELENOP, SEMA3C, SEMA4D, SEMA4F, SEMA6C, SEMA6D, SEMA7A, SENP3, SENP3-EIF4A1, SEPHS1, SEPSECS, SEPTIN11, SEPTIN8, SERPINB6, SERPING1,
SERPINH1, SERTAD4, SESTD1, SETD3, SETD6, SETDB1, SETDB2, SEZ6, SEZ6L, SEZ6L2, SFMBT1, SFRP1, SFSWAP, SFT2D2, SGIP1, SGMS1, SGMS2, SGPP1, SGPP2, SGSM1, SGTB, SH3BGRL, SH3BP2, SH3BP5L, SH3GL2,
SH3GL3, SH3GLB1, SH3KBP1, SHC1, SHISA4, SHLD1, SHOC2, SHROOM3, SHTN1, SIAE, SIDT1, SIDT2, SIK3, SIL1, SIPA1L1, SIPA1L2, SIRPA, SIRPB1, SIRT1, SIX1, SKA2, SKIC8, SKIDA1, SKP1, SLAIN1,
SLBP, SLC12A5, SLC15A4, SLC16A9, SLC1A1, SLC1A2, SLC1A3, SLC1A5, SLC22A17, SLC22A23, SLC22A5, SLC23A2, SLC24A1, SLC24A2, SLC24A4, SLC25A14, SLC25A16, SLC25A17, SLC25A23, SLC25A24, SLC25A30, SLC25A33, SLC25A38, SLC25A40, SLC25A42,
SLC25A43, SLC25A46, SLC26A2, SLC27A4, SLC29A4, SLC2A12, SLC2A13, SLC2A6, SLC30A4, SLC30A6, SLC30A7, SLC30A9, SLC31A1, SLC32A1, SLC35B2, SLC35B3, SLC35D2, SLC35D2-HSD17B3, SLC35E1, SLC35E3, SLC35G2, SLC36A4, SLC37A1, SLC38A9, SLC39A11,
SLC39A12, SLC40A1, SLC41A2, SLC43A2, SLC45A3, SLC46A3, SLC49A4, SLC4A2, SLC4A4, SLC4A8, SLC50A1, SLC5A11, SLC60A1, SLC61A1, SLC66A3, SLC6A1, SLC6A15, SLC6A17, SLC71A1, SLC7A14, SLC7A2, SLC7A8, SLC9A2, SLC9A6, SLC9A7,
SLC9A8, SLCO1A2, SLCO1C1, SLCO3A1, SLF2, SLFN12, SLFN5, SLIT2, SLITRK1, SLITRK2, SLITRK4, SLK, SLTM, SLX4, SMAD1, SMAD4, SMAD7, SMAD9, SMARCA2, SMARCB1, SMARCC2, SMARCD1, SMARCE1, SMC1A, SMC1B,
SMC2, SMCHD1, SMG6, SMG7, SMIM10L2A, SMIM19, SMIM26, SMIM48, SMNDC1, SMPD3, SMURF1, SMYD1, SNAI2, SNAP29, SNAP91, SNAPC3, SNF8, SNRNP70, SNRPB2, SNTG1, SNX13, SNX14, SNX16, SNX17, SNX2,
SNX24, SNX29, SNX30, SOAT1, SOBP, SOCS4, SOCS5, SORBS1, SORBS2, SORBS3, SORCS1, SORT1, SOS2, SOSTDC1, SOWAHA, SOWAHC, SOX11, SOX12, SOX5, SOX6, SP2, SP3, SPART, SPATA13, SPATA2,
SPATA20, SPEF2, SPG11, SPG21, SPHK1, SPIDR, SPINDOC, SPIRE1, SPMIP4, SPOCK1, SPOP, SPOPL, SPRING1, SPRY1, SPRY2, SPRY4, SPRYD3, SPTBN2, SPTLC2, SPTLC3, SPTSSA, SPTSSB, SQLE, SQOR, SRD5A1,
SREBF2, SREK1, SREK1IP1, SRGAP1, SRGAP2, SRGAP2C, SRGAP3, SRGN, SRM, SRP14, SRP19, SRP54, SRP72, SRP9, SRPK1, SRPK2, SRPRB, SRRM2, SRSF11, SRSF12, SRSF8, SS18L2, SSB, SSBP1, SSBP3,
ST18, ST3GAL1, ST3GAL4, ST6GAL2, ST6GALNAC5, ST6GALNAC6-1, ST7, ST8SIA3, ST8SIA4, STAC2, STAM, STAM2, STARD3, STAT1, STAT4, STAT5B, STAU2, STEEP1, STIL, STK10, STK17B, STK24, STK38, STK38L, STOML1,
STON1-GTF2A1L, STON2, STOX1, STOX2, STRBP, STX16-NPEPL1, STX17, STX6, STXBP5L, STXBP6, STYK1, STYX, SUB1, SUCLG1, SUGP2, SULT4A1, SUMO1, SUN1, SUPT16H, SUPT20H, SUPT7L, SURF4, SUSD1, SUSD6, SV2A,
SV2B, SVIL, SVOP, SWAP70, SYBU, SYCP2, SYCP2L, SYF2, SYN2, SYNDIG1, SYNE1, SYNE2, SYNGR1, SYNJ1, SYNJ2, SYNJ2BP, SYNM, SYNPO2, SYNPR, SYNRG, SYT1, SYT13, SYT14, SYT16, SYT17,
SYT2, SYT4, SYTL5, TAC1, TACC1, TACC2, TACC3, TACSTD2, TAF13, TAF15, TAF1B, TAF4, TAF4B, TAF6L, TAFA2, TAGLN3, TAL1, TANC1, TANC2, TARBP1, TARDBP, TARS2, TARS3, TASL, TASOR,
TBC1D16, TBC1D22B, TBC1D23, TBC1D8B, TBC1D9, TBCCD1, TBCEL, TBCK, TBL1X, TBR1, TBXAS1, TC2N, TCEA1, TCEAL1, TCEAL7, TCEAL9, TCF12, TCIRG1, TCP1, TCP11L2, TDG, TDP2, TEAD1, TEAD3, TEC,
TEFM, TENM1, TENM2, TENM3, TENT4A, TES, TESK2, TEX10, TEX2, TFB1M, TFDP2, TFE3, TFPI2, TGFB2, TGFBR1, TGIF2, THAP10, THAP11, THAP4, THBS2, THNSL2, THOC5, THRB, THSD4, THSD7A,
TIA1, TIAM1, TIAM2, TICRR, TIFA, TIGD2, TIMCC, TIMM22, TIMMDC1, TIMP1, TIMP3, TIPIN, TK2, TLCD4, TLCD5, TLE4, TLL2, TLN1, TLN2, TM2D1, TM2D2, TM4SF18, TM9SF2, TM9SF4, TMA7,
TMBIM1, TMC4, TMC7, TMCC1, TMCC3, TMED4, TMED8, TMED9, TMEFF1, TMEM101, TMEM108, TMEM117, TMEM121, TMEM121B, TMEM126A, TMEM127, TMEM128, TMEM129, TMEM131, TMEM131L, TMEM132B, TMEM144, TMEM150C, TMEM151B, TMEM154,
TMEM158, TMEM161B, TMEM167A, TMEM168, TMEM170B, TMEM179B, TMEM184B, TMEM185A, TMEM196, TMEM209, TMEM218, TMEM231, TMEM35A, TMEM47, TMEM50A, TMEM50B, TMEM65, TMEM87B, TMEM8B, TMOD2, TMPPE, TMT1A, TMTC1, TMTC2, TMX1,
TMX2, TMX2-CTNND1, TMX3, TMX4, TNFSF15, TNIK, TNK1, TNR, TNS1, TNS3, TNXB, TOGARAM1, TOM1L2, TOMM40, TOMM6, TOP2B, TOPBP1, TOR1AIP1, TP53BP2, TPD52L2, TPP2, TPR, TPRG1L, TPTEP2-CSNK1E, TRA2B,
TRAF3IP2, TRAK2, TRAM1L1, TRAM2, TRAP1, TRAPPC3, TRAPPC9, TRDMT1, TRDN, TRHDE, TRIM2, TRIM23, TRIM37, TRIM45, TRIM56, TRIM59-IFT80, TRIM62, TRIM9, TRMT1L, TRMT2A, TRMT5, TRNAU1AP, TRPC1, TRPC4AP, TRPM3,
TSC1, TSC2, TSC22D1, TSHZ1, TSKU, TSLIG2, TSN, TSNAX, TSPAN13, TSPAN14, TSPAN2, TSPAN33, TSPAN4, TSPYL1, TSPYL4, TTBK2, TTC1, TTC13, TTC27, TTC28, TTC39B, TTC39C, TTC9, TTF2, TTK,
TTL, TTLL11, TTLL5, TTLL7, TTN, TUB, TUBA4A, TUBD1, TUBE1, TUBGCP3, TUBGCP4, TUBGCP5, TUFT1, TUG1, TUT4, TUT7, TVP23B, TWNK, TXNDC11, TXNRD3, TYW5, U2AF1L4, U2AF2, U2SURP, UACA,
UAP1L1, UBAC2, UBAP2L, UBASH3B, UBE2A, UBE2D1, UBE2E2, UBE2G1, UBE2J1, UBE2Q1, UBE2Q2, UBE2QL1, UBE4B, UBFD1, UBL5, UBL7, UBLCP1, UBP1, UBQLN1, UBQLN2, UBR1, UBTD2, UBXN4, UCHL1, UCP3,
UFL1, UGGT1, UGP2, UIMC1, UMPS, UNC13A, UNC50, UNC5A, UNC5C, UNC5D, UNC80, UPF2, UPF3B, UPP2, UQCRFS1, USF3, USO1, USP1, USP11, USP16, USP2, USP21, USP24, USP25, USP27X,
USP3, USP31, USP32, USP33, USP37, USP38, USP42, USP45, USP48, USP7, USP9X, USPL1, UTP20, UTY, VAMP4, VAMP7, VASH2, VAV2, VAV3, VCF2, VCPKMT, VDAC1, VDAC3, VEGFC, VGF,
VIP, VLDLR, VMP1, VPS13A, VPS13D, VPS16, VPS25, VPS28, VPS29, VPS36, VPS37A, VPS37B, VPS39, VPS45, VPS4B, VPS50, VPS53, VPS8, VRK2, VSTM2A, VTI1A, VWA5A, WARS1, WASF2, WASHC2A,
WASHC5, WBP1L, WBP4, WDFY2, WDPCP, WDR17, WDR19, WDR3, WDR35, WDR36, WDR43, WDR46, WDR47, WDR48, WDR5, WDR6, WDR62, WDR70, WDR90, WIPI1, WNK3, WNT2B, WRN, WRNIP1, WTAP,
WWC2, WWOX, WWP1, WWP2, XAB2, XK, XKR4, XPO5, XPO6, XPR1, XRCC6, XYLT2, YAF2, YARS1, YEATS4, YES1, YIPF3, YIPF5, YME1L1, YPEL2, YPEL5, YWHAB, YWHAQ, YY2, ZBED1,
ZBED8, ZBED8L, ZBTB1, ZBTB14, ZBTB16, ZBTB2, ZBTB24, ZBTB26, ZBTB35, ZBTB4, ZBTB6, ZBTB8A, ZC3H11A, ZC3H13, ZC3H15, ZC3H18, ZC3H6, ZC3HAV1, ZCCHC10, ZCCHC24, ZCCHC4, ZDBF2, ZDHHC13, ZDHHC14, ZDHHC21,
ZDHHC23, ZDHHC3, ZDHHC6, ZDHHC7, ZEB2, ZER1, ZFAND6, ZFAT, ZFHX4, ZFTA, ZFY, ZFYVE16, ZFYVE21, ZFYVE26, ZFYVE28, ZGRF1, ZHX1-C8orf76, ZHX2, ZIC5, ZKSCAN2, ZKSCAN4, ZKSCAN8, ZMAT4, ZMIZ1, ZMPSTE24,
ZMYM1, ZMYM2, ZMYM3, ZMYM4, ZMYM5, ZMYM6, ZMYND11, ZNF100, ZNF143, ZNF181, ZNF189, ZNF226, ZNF227, ZNF236, ZNF25, ZNF257, ZNF26, ZNF267, ZNF275, ZNF280D, ZNF281, ZNF283, ZNF287, ZNF302, ZNF317,
ZNF320, ZNF326, ZNF341, ZNF354C, ZNF382, ZNF385B, ZNF407, ZNF414, ZNF438, ZNF445, ZNF45, ZNF461, ZNF462, ZNF484, ZNF496, ZNF512, ZNF527, ZNF536, ZNF567, ZNF569, ZNF584, ZNF585B, ZNF587, ZNF597, ZNF607,
ZNF616, ZNF618, ZNF646, ZNF649, ZNF654, ZNF655, ZNF662, ZNF667, ZNF670, ZNF677, ZNF687, ZNF704, ZNF711, ZNF721, ZNF737, ZNF763, ZNF773, ZNF776, ZNF780A, ZNF780B, ZNF786, ZNF799, ZNF804A, ZNF813, ZNF816,
ZNF84, ZNF844, ZNF845, ZNF853, ZNF860, ZNF883, ZNFX1, ZNG1A, ZNRF1, ZNRF2, ZNRF3, ZPR1, ZRSR2, ZW10, ZWILCH, ZXDA, ZZEF1, ZZZ3

Targets supported by HITS-CLIP, Luciferase Reporter Assay (1):
NOTCH1

Targets supported by HITS-CLIP, Luciferase Reporter Assay, PAR-CLIP (3):
BCL9, SNAI1, TET2

Targets supported by HITS-CLIP, Microarrays (25):
GRINA, SHISA2, ENOX1, MED24, KIFAP3, FGFBP3, PRR36, CTH, WWC3, ATN1, GBF1, ARID1B, ADAMTS3, SCG5, DDIT3, PACSIN3, RASA1, SYNGR3, GLCE, SLC35C1, SULT1B1, IGFBP4, BTBD1, DBF4, C3orf18

Targets supported by HITS-CLIP, Microarrays, PAR-CLIP (17):
ANKRA2, CTDNEP1, DEPDC5, EAF1, LCP1, MX1, NECAP1, PPP1R18, SEPTIN3, SLC16A14, SLC35A5, SLC35D1, STC2, STK39, TBC1D10B, TP53INP2, WBP2

Targets supported by HITS-CLIP, Microarrays, PAR-CLIP, pSILAC (5):
- IDH1 (isocitrate dehydrogenase (NADP(+)) 1)
- LCLAT1 (lysocardiolipin acyltransferase 1)
- POGLUT3 (protein O-glucosyltransferase 3)
- SEC23A (SEC23 homolog A, COPII component)
- TMED10 (transmembrane p24 trafficking protein 10)

Targets supported by HITS-CLIP, Microarrays, PAR-CLIP, qCLASH (4):
DDIT4, PIP4K2A, CALR, HIPK2

Targets supported by HITS-CLIP, Microarrays, pSILAC (3):
DNAJC3, MAP1LC3B, MARCHF5

Targets supported by HITS-CLIP, Microarrays, qCLASH (1):
GPAT3

Targets supported by HITS-CLIP, PAR-CLIP (1567):
ZNF503, SAP30, ME1, BIRC6, N4BP2L2, STC1, SELENOT, METAP2, MRPL35, FNBP1L, LBR, SLC25A37, HARS1, NHSL3, CS, PTBP3, AARS1, LAMA3, SLITRK5, MAPK8, SLC16A3, PIKFYVE, ITGA5, SHISA5, RBM39,
RNF103, SRSF6, CDK6, DUSP11, PSAT1, CDK17, CSE1L, ABHD10, E2F4, DDX17, RAB8B, ZNF521, SRP68, CERK, ZFX, PSMD3, OAZ2, FKBP1A, SEC14L1, PLAG1, OSTF1, CEP120, GOLM1, LYST, IL21R,
AHCY, FZD6, ABHD2, YTHDF2, SESN3, MIER1, EOGT, AP1S2, PHETA1, KLHL20, CHD6, ZFYVE9, LEMD3, EXO1, SLC16A7, SPRTN, MCL1, TANK, DROSHA, TOB1, C21orf91, MLEC, MDH2, SEPTIN7, RGP1,
NAA50, AKIRIN2, ZBTB10, NACA, LRATD2, UBA2, SLC3A2, CALCOCO2, RNF4, ARL8A, KCTD10, MIGA2, MFSD6, EMSY, MAML1, GDI1, MPHOSPH9, XRCC5, RBM15, RGS16, ZNF746, ZFAND5, LSM14A, TMEM106B, MDM4,
USP53, SETD5, RIOK1, ZBTB7A, CCN2, TXNRD1, APLP2, ERI2, VPS41, PANX1, FGD4, UBE2D3, MMD, SAMD4A, VPS54, ITPR1, CDC73, GGPS1, MYLIP, GEN1, BBX, MED12L, GOLGA1, GOLGA7, RAD54L2,
GLUL, ASXL2, ZNF180, CSNK1A1, NEDD4L, NFE2L2, FOXP2, PRRG1, CANX, GNB1, CAB39, HNRNPAB, CLP1, PIEZO2, SERBP1, TAOK1, STEAP1, DIP2C, PELI1, DUSP4, UBN1, PSMB2, GAN, MTMR12, SSX2IP,
KLF3, WLS, VAPA, PNN, CARF, NR4A1, MYBL2, ZNF516, LIN9, FANCA, ARID5B, NUP98, RANBP2, CMTM4, XPO4, RAB5A, ARCN1, ADCY6, SLC71A2, NCBP3, JDP2, VPS26B, CELF1, ZNF24, WSB1,
ACAP2, SETD1B, SRSF7, MAP3K1, HDAC5, GRPEL1, SNIP1, SNX4, SSBP2, LRRFIP2, WAC, KLHL29, PURA, TMEM245, SELENON, BRD4, ZNF608, CELSR3, MEF2D, ZBTB34, PAPSS1, SMARCD2, ACVR1, GRK3, MBNL2,
SC5D, CEP15, HIPK1, MARCKSL1, STIM2, CNOT6, SENP5, CERS6, C5orf24, NARS1, PCGF5, SNW1, GDAP2, MEF2A, MORF4L2, SOCS1, KMT2C, ATXN7L1, CTDSPL2, AHDC1, PRRC2C, BCLAF1, TRIAP1, CDK2AP1, H2BC18,
TIGAR, UBA6, TBC1D14, CHST15, FBXO21, WDFY1, HIC2, KCTD3, EIF2AK1, EML4, DCPH1, MIER3, DLX1, BLTP2, WDFY3, CNOT1, USP34, ACTL6A, ARL15, NOL11, ADAM9, RMND5A, WDR44, PTPRF, DHX9,
ABCC10, IPO7, HIGD2A, TAOK3, RNF44, TXLNG, SMG5, SGCB, CDS2, PRDX4, SRPRA, ZNF639, SPTY2D1, REEP3, TSHZ2, IKZF2, ANKRD28, ZNF791, USP54, FUBP1, PDIA3, ANXA7, RCBTB1, GEMIN4, CTPS1,
HACD3, AGPAT5, SECISBP2L, NBN, GOLGA8A, RELCH, ARID4A, ADM, DCAF12, PRDM1, DYNC1H1, ORC2, ANP32A, MYCN, KLF9, ZFHX3, TMEM64, BMP2K, CKAP5, ITPK1, TAF10, PIGK, EFCAB14, MAL2, ANKRD17,
GSPT1, DSTN, SRRT, ATL3, PIK3CB, ATAD1, RAP2B, ARHGAP29, TRPM7, WASL, RNF41, SLC10A7, FBXO28, PDZD8, RBL1, MAD2L1BP, MFN1, SECISBP2, PHTF2, RHEB, RIPOR2, ZMAT3, PPP6C, TASOR2, CCHCR1,
THRA, GJA1, DNAJB14, PSMD7, SMAP1, DCBLD2, TRIM36, NACC1, COA4, SEC23B, ZDHHC20, NCOA3, ADAM22, YIPF4, MTMR4, SRSF9, ZNF264, POFUT2, TBC1D31, TNFSF13B, KANSL1, IL6ST, SH3PXD2A, NIN, CHMP4B,
TMEM135, ZNF566, BRD10, USP12, NFYA, THUMPD3, SPCS1, YTHDF3, VCAN, QNG1, CSNK2A1, SH2B3, SLC38A7, FAM91A1, LONRF1, CDK14, ANKRD50, KSR2, NFYB, DDX24, NONO, SRF, PRPF38B, PCDH17, SOX4,
RRM2B, BARD1, RAD51AP1, CCSER1, DR1, NELFCD, ALDH9A1, UBE2W, EFR3A, EIF3F, XPO7, MLLT3, UVRAG, NOL6, TENT4B, EXOSC6, AGPAT3, PIP4P2, XIAP, RABEP1, PIGA, FBXO11, F3, SENP1, GATD1,
CCAR2, DNMT1, LMNB1, RNF114, LRP12, BPTF, RER1, BTAF1, ATXN1, CAMK2N1, DDX6, SKI, NEIL3, RSPRY1, SSU72, NOP58, PPP1R3B, MYO1D, NFIB, SNTB1, RBM26, EIF4A1, NOLC1, NFX1, ANKRD33B,
MARF1, ATP5PO, TAF2, SEMA5A, RNF125, SETD7, TRMO, MAP3K7, YEATS2, RLF, KMT2D, STAG1, REL, PCGF3, PDIA4, SSH2, USP15, RYBP, PRDM2, SUCO, SRSF1, MAP3K9, KLF5, TENT5C, ARL8B,
NET1, FSBP, E2F5, COPRS, ANGEL2, RBM12, ZDHHC17, ECH1, OVOL1, FLVCR1, DEK, RTL8C, ZFP36L2, TMEM267, PBX3, SUDS3, NUDT3, ORC4, RPE, SEMA6A, N4BP2, ARRDC3, DDR1, MFHAS1, EPS8,
TOP2A, URB2, MACF1, KIF5C, SELENOF, TMOD3, ZNF133, ATF7, HERC2, MRPS23, TM4SF1, XRN2, ARHGAP5, SMAD2, BRD1, CUL4B, AP3M2, SERINC1, PPP6R3, SCYL2, C6orf120, TENT2, HNRNPH1, PCYOX1, RNF139,
ATP6AP1, SMAD5, CNIH1, EYA4, RFK, HUWE1, UBE2I, ALG9, CAMTA2, ATP8A1, OBI1, ANO1, FNBP4, C2CD3, C19orf47, ZBTB38, SHANK2, MAVS, ZMIZ2, ZNF827, FAM217B, ARID4B, WDR7, UGT8, DCUN1D5,
ZNF292, UBE3A, TGDS, ROR1, TMEM45A, SIAH2, ATP2B1, SYAP1, TTLL12, PRKAR1A, KALRN, NFAT5, CD2AP, MCM4, HSP90B1, CD151, TXLNA, MEX3B, SPIN4, WDR13, PIP5K1C, MLLT10, STK3, MGRN1, TXNDC15,
PSAP, MRPL33, ZNF770, ZCCHC3, CHPT1, CHMP1B, KIF20A, ELF1, COBL, MYO1C, ZNF121, BCL10, POLDIP3, RBM15B, STX2, FEM1B, MKI67, UNC13C, UBE2R2, PTEN, RNF157, NEK7, ID1, TMEM33, ZSWIM6,
DDHD1, KBTBD2, PDE12, BRCA1, GFM1, CCSAP, RPL7L1, SRSF2, CCNT2, NDFIP2, SLC16A6, TXNL1, SLMAP, KRAS, SERINC3, RIC1, OSBPL11, EIF1AX, TGFBR2, CHMP2B, BAZ2B, HBP1, AFF1, TFAM, TMEM248,
GNL2, ASH1L, TICAM1, ARSJ, NAP1L2, PHF20L1, RORA, ZNF664, RAB6A, PAQR3, TNFSF9, ZSWIM8, CCNY, SNRPF, ATP6V1A, ARLN, USP8, SMAD6, FLII, WDR26, CLSTN1, BNIP2, PRKDC, OAS3, PRKACB,
DIPK1A, MTCL2, PPTC7, FGFR1OP2, GNS, CALU, ZNF141, UBE2F, RNF220, VPS13B, RTL10, RAB18, RTTN, PTGES2, PLA2G12A, RC3H2, EEF1A1, PPP1R37, TGFBRAP1, USP47, TBK1, DLL4, PREPL, ZNF367, SLC12A6,
FBXO34, SMC4, GAPDH, GUCY1A1, PRR14L, CWC22, TMEM167B, CDK2, FZD5, PTBP2, KPNA3, VCP, ZKSCAN1, ACAT1, BTBD7, HDLBP, KPNB1, RARG, RGS1, OGA, TRAPPC10, OSMR, CEP85L, OXR1, GLCCI1,
B2M, KPNA5, SLC30A1, ZBTB33, ZMAT2, SPIN1, NDUFA10, STRN3, EXT2, ERO1B, DDI2, CHKA, NCOA7, DYNLL2, CPNE3, MSI2, CALM1, WIPF1, PDAP1, SAR1B, CFAP97, HDIP1, FLNB, CDCA7, AP2B1,
KDSR, PNISR, SCN1A, SESN1, DSC2, XPOT, TOMM20, PEAK1, CD47, SOS1, ADAM10, SCAPER, CLMN, PRKAB2, FAM43A, IFIH1, NOTCH2, PLEC, THAP12, ATP5MJ, MICB, CDC50A, KIAA1958, RNF138, TOB2,
GLS, VEGFA, LOC128125816, FYCO1, SIN3B, IRF2BP2, PXN, NR3C1, VEZF1, DOT1L, TBL1XR1, WDR20, ERCC6L2, CNNM4, IL1A, SNRNP48, DENND1B, F11R, HCFC2, TRIM33, SLC44A1, DNAJB6, MAPK6, TMEM97, AK1,
ZNF805, AR, PRRC2A, GNPNAT1, COBLL1, ENSG00000241489, SCAF11, AUTS2, RLIM, DCTN4, STT3A, SMC5, TNRC6B, RAB7A, CERS2, SERP1, BRWD1, RPTOR, RFX7, CALM2, ANKRD11, WNK1, CCSER2, ACLY, CELF3,
PRTG, SAAL1, ARL4A, IVNS1ABP, GFPT2, EMC3, DSTYK, AMMECR1L, ARL6IP5, GRSF1, CLN6, CAP1, IBTK, PHC3, PPP1R2, SEPTIN9, SPECC1L, NFXL1, KITLG, USP46, TRAPPC14, TYW3, PLEKHO2, PLCG1, ANKRD13C,
TRAM1, JUNB, TNFRSF21, MPC2, LAMB1, CAPRIN1, PLCL1, KLF8, NSUN2, REEP4, NUDCD3, SMARCC1, SNRPB, CCNB2, EED, IRS1, TTC17, SOCS2, SMCO4, NRBP1, PLEKHM3, ATP1A1, CILK1, ANLN, PSMD8,
CDC5L, SP4, GCLM, RC3H1, IER2, ATP6V0A1, SLC35H1, DSEL, ERH, CCNK, FADS2, FLNC, PIGS, ARB2A, LNPEP, CNEP1R1, USP9Y, DEGS1, MMGT1, MED17, ZBTB43, HECTD4, ETNK1, MANBAL, ZNF532,
TP53INP1, NRP1, TCF4, MT-CO1, EPHA3, TMEM263, EXTL2, EIF4A3, CBX5, FIGNL1, ANKRD12, MYO5A, RAB5B, SYP, BLTP1, SPTAN1, NUP210, RIPK1, SUV39H2, QSER1, TMEM170A, CD164, ZFR, ADGRE5, H6PD,
ZNF460, SMARCAD1, SATB2, POLR2D, UHMK1, ZDHHC5, H2AC13, SNX33, DDAH1, FRZB, LRP6, CPA4, LCOR, CPEB2, PDCD4, SPRED1, PDE7A, BABAM1, GALNT2, RABGAP1L, SNX10, NRIP1, ANAPC7, RAB5IF, MRPS30,
PSMD6, AGFG1, FST, NUP153, CZIB, EFNA3, BRWD3, SPAG9, EMP2, NIPBL, TADA2A, OPA1, CRTAP, HNRNPC, ZFC3H1, NPAT, SOX9, LIMA1, PIGM, TGFBR3, UBAP2, CDCA8, CCT2, HMGA2, PRPF39,
ILF3, B3GALT5, POM121C, PPP2CB, LIMS1, BROX, DUSP7, RBM47, MAP4, TRERF1, AP1G1, GRAMD1A, CHIC1, CCT7, FER, RBM12B, SBNO1, IL17RA, DCUN1D3, SEC24D, SLC25A13, AKIRIN1, RNF135, BRD8, GLG1,
PRPS2, CEMIP2, LMX1B, ELK3, TFDP1, MSANTD4, SP8, SH3RF1, ANGEL1, H2BC11, ACTN1, OGT, RRAGA, BCCIP, TTC3, ANKIB1, DICER1, SUGT1, ZBED4, RAF1, ESRP1, HIVEP2, B3GNT2, SMURF2, EEA1,
TWF1, KCMF1, GOLGA4, SNAPIN, TXNDC12, MZT1, RIT1, AMOTL1, CD9, LENG8, ZBTB44, ATP11A, RRP12, NACC2, C19orf12, BRIX1, GTF2A1, TMTC3, ARHGAP12, AMER1, EDEM3, EDC3, EMC4, TBC1D15, CRAMP1,
LNX2, PTK2, CEP192, LIFR, SLC19A2, CCDC97, ZNF12, SNX19, CDC37L1, DMTF1, SSR4, ETV3, H2AZ2, PHLPP1, JARID2, NCOA6, NUP58, ADRB1, IFFO2, RBM18, POMP, ZRANB2, TECPR1, ELFN2, OSBPL3,
APP, CCP110, FBXO45, RAB23, GTF3C1, ZCCHC14, CNOT2, ATP13A1, RPRD2, ITCH, TM9SF3, ADNP, OCRL, EDIL3, OTUD6B, UBR5, USP22, BMI1, PALM2AKAP2, FOXA1, ABCA3, TSLIG3A, PRELID3B, REV1, DUSP12,
RAB11B, BPNT2, NAB1, POGK, IER5, TRIM71, CMAS, UBAP1, UBE2O, FBXW7, ZNF644, SAMD8, TMEFF2, DYRK1A, CACHD1, B4GALT6, TP53BP1, ZXDB, PLAGL2, RFTN1, ATP6AP2, REST, GOLGB1, MED13, CANT1,
DMXL2, GAS6, ACP3, MLPH, ZFP1, S100PBP, PREP, LGR4, ZYG11B, UBR4, PHAX, FZD3, MTMR9, LAMP2, SETD2, DSP, ITPR3, CPEB4, IER3IP1, AKAP11, AGO2, VANGL1, TRAPPC8, PGK1, GPATCH2,
B4GALT1, RBM8A, STT3B, CUX1, API5, ZNF107, PIK3C2B, DNAJC13, FLT1, CHRM3, DOCK9, SP1, ZBTB20, ALDH1A3, RPL4, NUDT21, PPP4R2, QKI, ZC3H14, CLSPN, ESRP2, CCDC50, FNIP2, CDKN2AIP, USP6NL,
ZNF280B, CPT1A, GMEB2, RNF122, ZC3H12C, ZNF106, DCUN1D1, TET3, CPSF6, KEAP1, ARFIP1, MAP3K12, ZCCHC8, MAFG, KDM4A, RHOA, RAMAC, PDE4B, ZNF451, DDX59, UBE2K, CCNI, DUSP16, UBE4A, POLQ,
UNKL, PPARGC1B, NFATC2IP, DCAF5, NLRP1, STAU1, PSMD12, NANP, YWHAG, NBR1, GLOD4, FASN, NUS1, MAP3K2, MLXIP, HYCC2, CCNJ, RAD21, NUTF2, EPHA5, LARP1, ZDHHC2, LSM14B, RETREG2, ALX1,
LRRC8D, ENC1, SCML1, GALNT6, LRRC8B, IKZF5, TBC1D1, KLHDC10, MAT2B, MRPL22, ABCC5, STAT3, SPAG7, USP14, NFIX, SLC35A3, ADGRG6, CHST2, PRKAR2A, ZBED6, CAMK2N2, FCHSD2, RAB1A, ATF6, LRRN1,
TRIM27, TWSG1, AKAP10, TCERG1, POLR1F, THOC2, KLHL18, SRSF10, CEP350, TXNDC5, VCPIP1, RNMT, RPS6KA3, FAM168A, PNRC2, WWTR1, CDC27, GAREM1, FOXJ3, SLC25A36, PIK3R3, UNG, PPP5C, RAB8A, HAT1,
MYH9, FANCL, LONP2, ICMT, LYSMD2, F2RL1, MTA1, KIF1B, ASNS, PSMD5, ECE1, SCRN3, MED31, MYC, CECR2, FBXW2, WDR5B, TOMM70, INPP5F, YY1, EZH2, KIAA1549, PLOD1, RASGRP3, NCAPD3,
TMPO, RB1CC1, HASPIN, SEL1L, ERO1A, GMNN, CDK12, LYAR, KIF23, RTKN, MTREX, GRHL2, ACVR2B, ARID1A, GGNBP2, KIAA1586, PPP3CC, UBAC1, EMC2, SIK1, MTA3, IDI1, STARD7, CCDC6, MED28,
EXOSC3, QRICH1, ATG12, NDUFS5, EIF4G2, SLC5A3, LOC128125822, BCOR, MARCHF6, CCNE2, WDR33, TNKS, NAPB, CRKL, PLEKHA3, RTKN2, TPT1, LRCH1, TNIP1, SEC31A, UBE2N, CDC34, SMARCA5, KDM5A, ZBTB21,
HERC1, SYNPO, GLO1, RCOR1, TBC1D2B, NSD3, UQCRB, ZHX1, TRIP6, IGF2R, CYCS, CREBL2, EXOC8, TFRC, FRS2, GNL1, SMG8, ARF1, NFIA, C2CD5, ZBTB18, TTYH3, SF3B4, MYO18A, WASF3,
RPL35A, FOXK1, NEK4, SORL1, SLAIN2, SPEN, PALS1, CACNB2, ELK4, ACACA, KNL1, ABRACL, VIRMA, RBSN, ZIC2, FNDC3A, GALNT18, EIF4E, VKORC1L1, LAPTM4A, VPS13C, M6PR, BUB3, NDUFC2, SCARB2,
USP36, RNF145, RO60, PPP4R3A, ENSG00000173867, DTD2, MYL12A, PUM2, RASA2, SS18L1, SPTBN1, CUL2, SF3B1, GHITM, NRAS, FRYL, SLC35B4, LATS2, ITSN2, MIGA1, WEE1, SFXN1, RABGAP1, NCOA2, FASTKD5,
IRF2BPL, LRIG1, VPS26A, GNG12, TOR1B, INTU, TASP1, SMIM14, ZNF426, ALDH2, GMEB1, FAT1, TIMP2, NCAPG, MIA3, PPP1R12B, PPIL4, ZMYND8, NMD3, EXOC5, DCAF7, RNF19A, CTDSP2, RAB10, NEFL,
BCL2L11, TMEM181, AFF4, HNRNPK, PODXL, SCML2, PRKAB1, DTX2, CBX3, ARK2N, BRI3BP, SCN2A, PNMA1, CDK13, PAG1, SMIM13, STXBP1, GSKIP, PJA2, TTI1, COLGALT1, UGCG, TRIP11, RBM3, SIX4,
BCL11B, NLGN1, HNRNPD, SLC30A5, CD99, ARPP19, S100A10, DDOST, SERPINE1, PIGN, TRPS1, PIK3R4, MT-ND1, ENSG00000283765, B4GALT3, DPP8, PTPRG, YTHDC1, PPIG, KLHL11, CAMKK2, JAK1, CCNB1, SOCS7, ZNF585A,
KCTD5, UBE3B, LIN54, SAE1, MYL12B, DCBLD1, PIAS1, RFFL, PTAR1, PDS5B, UBXN7, SEH1L, BLOC1S2, LMBR1L, PRPF8, PPM1A, AGK, ALG2, MTRR, MMS22L, CMTM8, FOXP1, RALGPS2, THUMPD1, HADHB,
SSRP1, CRYZ, ENPP4, SPPL2A, GPCPD1, ZNF609, SLC7A6, SRC, RNF144A, ADCY1, SMG1, MIS12, ATP2B4, PSMC6, PITX1, KIAA1191, SYNCRIP, MEGF9, ANTXR1, PDRG1, HOOK3, TULP4, EXOC4, AASDHPPT, RPF1,
SGTA, UBE2B, CPT2, CLOCK, TCF7L2, TPM4, TNRC6C, TMEM185B, SETX, ZNF148, ZBTB47, BTBD10, NUP155, DENR, SOCS3, TAB3, GTPBP1, ZNF652, MARCHF8, H2BC9, CHD9, WASF1, SDC3, MAPRE1, ENPP5,
RNF11, EIF4G3, RPN1, CDC42SE1, MYCBP2, CYB561, SLC6A6, CYTH1, CCND2, CCDC47, PDE4D, EEIG2, THRAP3, ARL5B, ETV5, CBLL1, IPMK, POU2F1, STXBP5, ENTPD4, ZNF680, IFNAR2, ITSN1, DGKE, ZNF507,
SNX18, SLC2A3, ZNF431, NUP188, ZC3H7A, TOR1AIP2, WASHC4, DCTN6, INTS14, GPRC5B, KCTD20, R3HDM1, FBXL20, MCM3AP, ABL2, WAPL, SERPINB9

Targets supported by HITS-CLIP, PAR-CLIP, pSILAC (110):
MAT2A, ELOVL5, PPP2R2A, SYPL1, PGM1, TMED7, XPO1, ATP2A2, PLIN3, MET, COPS7B, POLR2B, DPY19L1, RBFOX2, TMCO1, RETSAT, CTNND1, LARP4, REEP5, MYO10, KPNA1, KCNN4, FBN1, DAG1, RPRD1A,
CPSF3, CNOT9, ATXN10, NCKAP1, TNPO3, ATRX, TMED5, EGFR, EIF2B1, ASCC3, ACP2, SLC38A1, G3BP1, BAZ1B, LDLR, NUFIP2, DNAAF5, SH3GL1, CTNNB1, PRKAA1, AP2A1, CAPN2, TNFRSF10B, DSG2, PPP1CC,
PKM, FNDC3B, PPP3CA, PSME4, MAN1A2, TBCB, DHX36, SLC38A2, MAPK1, TRIP12, SON, NT5C3A, ERLIN1, HECTD1, NCEH1, CDH2, C5orf15, APEH, PRPF40A, SLC7A11, SPCS3, ATL2, CSNK1G1, RBM5, ATP6V1B2,
SF3B3, KIF11, CD44, GTF3C4, TIMM17A, RAB21, MTDH, EXOSC10, TIAL1, SAMHD1, PPIL3, NAP1L1, PRP4K, PPP1R12A, YWHAZ, HK1, TMED7-TICAM2, STX16, PTGFRN, INTS6, ITGA6, SCD, VAMP3, GALNT1, ITGA2,
GPD2, MBNL1, PDCD10, KIF5B, CORO1C, IGF1R, PRMT1, WDR75, THBS1, SNX3

Targets supported by HITS-CLIP, PAR-CLIP, pSILAC, qCLASH (14):
- CHD1 (chromodomain helicase DNA binding protein 1)
- FAF2 (Fas associated factor family member 2)
- GALNT7 (polypeptide N-acetylgalactosaminyltransferase 7)
- GNA13 (G protein subunit alpha 13)
- GNAI2 (G protein subunit alpha i2)
- HNRNPA1 (heterogeneous nuclear ribonucleoprotein A1)
- MTX3 (metaxin 3)
- PABPC1 (poly(A) binding protein cytoplasmic 1)
- PICALM (phosphatidylinositol binding clathrin assembly protein)
- PTPA (protein phosphatase 2 phosphatase activator)
- RAD23B (RAD23 nucleotide excision repair protein B)
- SEC24A (SEC24 homolog A, COPII component)
- TRIO (trio Rho guanine nucleotide exchange factor)
- VIM (vimentin)

Targets supported by HITS-CLIP, PAR-CLIP, qCLASH (129):
CD46 RPS6KC1 CCND1 CBX2 WDR1 ZSCAN29 B4GALT5 VAT1 LPGAT1 KDM2A FAM120A POLR1A DIAPH1 FGF2 PITPNB CCNF ZBTB41 RPS6KB1 COPB1 UBN2 ANKRD52 DENND11 PRPF19 PAWR DDX3X
